neurodegeneration with brain iron accumulation 3
Rattus norvegicus, Alliance of Genome Resources disease annotations

A neurodegeneration with brain iron accumulation that has material basis in autosomal dominant inheritance of mutation in the FTL gene on chromosome 19q13.33.

Identifier: DOID:0110737
Synonyms: adult basal ganglia disease; basal ganglia disease, adult-onset; ferritin-related neurodegeneration; hereditary ferritinopathy; NBIA3; neuroferritinopathy
Parent terms: is a autosomal dominant disease; is a neurodegeneration with brain iron accumulation
Evidence codes: IEA electronic annotation

Associated genes (10):
- LOC100360087 (ferritin light chain 1-like): implicated via orthology, IEA based on FTL (Hsa)
- Ftl1l1 (ferritin light chain 1 like 1): implicated via orthology, IEA based on FTL (Hsa)
- LOC100362384 (ferritin light chain 1-like): implicated via orthology, IEA based on FTL (Hsa)
- Ftl1l5 (ferritin light chain 1 like 5): implicated via orthology, IEA based on FTL (Hsa)
- Ftl1l2 (ferritin light chain 1 like 2): implicated via orthology, IEA based on FTL (Hsa)
- Ftl1l6 (ferritin light chain 1 like 6): implicated via orthology, IEA based on FTL (Hsa)
- LOC102549852 (ferritin light chain 1-like): implicated via orthology, IEA based on FTL (Hsa)
- Ftl1l7 (ferritin light chain 1 like 7): implicated via orthology, IEA based on FTL (Hsa)
- Ftl1-ps14 (ferritin light chain 1, pseudogene 14): implicated via orthology, IEA based on FTL (Hsa)
- Ftl1 (ferritin light chain 1): implicated via orthology, IEA based on FTL (Hsa)
